Organism: Homo sapiens
Source: Harmonizome dataset DisGeNET Gene-Disease Associations
Set type: disease
Association: gene-disease associations curated from genetic association studies
Measurement: genetic association by data aggregation from genome-wide association and other genetic association studies

Genes (48):
PTGS1, TLR4, APOE, IL1B, IL1A, EFEMP2, LAMC2, S100A6, MIF, NPY, CCL2, ACSM3, VEGFA, PLAT, CSF2, S100A12, CRP, MMP9, TIMP1, NOS3, CALCA, ABO, RYR1, S100B, UTS2,
OR10A4, EGFR, MNT, HP, RXFP1, AGTR1, RIOX1, ADM, S1PR4, STIM1, RIOX2, GJA1, IL6, EDN1, EDNRA, HMOX1, TIMP3, S100A1, PKD2, MAPK14, S100A4, TNC, HMGB1

Gene set: Cerebral Vasospasm
Link: https://www.disgenet.org/browser/0/1/0/C0265110
